# protein heterooligomerization (GO:0051291)

Organism: Homo sapiens
Source: miEAA, GO Annotations indirect mature

microRNAs (212):
hsa-miR-4743-3p, hsa-miR-6785-5p, hsa-miR-6720-5p, hsa-miR-492, hsa-miR-222-3p, hsa-miR-3149, hsa-miR-1297, hsa-miR-4738-5p, hsa-miR-508-5p, hsa-miR-5701, hsa-miR-411-5p, hsa-miR-30c-5p, hsa-miR-6783-5p, hsa-miR-296-3p, hsa-miR-3160-5p, hsa-miR-193b-3p, hsa-miR-548c-3p, hsa-miR-3192-5p, hsa-miR-659-5p, hsa-miR-6788-5p, hsa-miR-6513-5p, hsa-miR-149-3p, hsa-miR-3153, hsa-miR-34a-3p, hsa-miR-30c-2-3p,
hsa-miR-5093, hsa-miR-21-3p, hsa-miR-6512-3p, hsa-miR-6890-3p, hsa-miR-4775, hsa-miR-4653-3p, hsa-miR-1972, hsa-miR-1228-3p, hsa-miR-5186, hsa-miR-766-3p, hsa-miR-3155a, hsa-miR-4740-3p, hsa-miR-4735-5p, hsa-miR-6516-5p, hsa-miR-22-3p, hsa-miR-4774-5p, hsa-miR-3155b, hsa-miR-216a-3p, hsa-miR-6733-5p, hsa-miR-6780b-5p, hsa-miR-597-5p, hsa-miR-6895-5p, hsa-miR-324-3p, hsa-miR-548ay-3p, hsa-miR-3679-5p,
hsa-miR-7847-3p, hsa-miR-4437, hsa-miR-4465, hsa-miR-5196-5p, hsa-miR-500b-3p, hsa-miR-221-3p, hsa-miR-326, hsa-miR-6888-3p, hsa-miR-548aa, hsa-miR-424-3p, hsa-miR-876-5p, hsa-miR-504-5p, hsa-miR-4650-5p, hsa-miR-6732-3p, hsa-miR-30a-5p, hsa-miR-668-3p, hsa-miR-125a-5p, hsa-miR-6715b-5p, hsa-miR-4674, hsa-miR-6849-3p, hsa-miR-4302, hsa-miR-3689c, hsa-miR-383-3p, hsa-miR-3122, hsa-miR-5693,
hsa-miR-18a-3p, hsa-miR-3661, hsa-miR-4314, hsa-miR-5582-5p, hsa-miR-142-5p, hsa-miR-129-5p, hsa-miR-4292, hsa-miR-6791-5p, hsa-miR-2053, hsa-miR-6749-3p, hsa-miR-4694-3p, hsa-miR-196b-5p, hsa-miR-4298, hsa-miR-3179, hsa-miR-7515, hsa-miR-6758-3p, hsa-miR-7151-3p, hsa-miR-4269, hsa-miR-1273h-5p, hsa-miR-320e, hsa-miR-1321, hsa-miR-548at-5p, hsa-miR-590-3p, hsa-miR-5193, hsa-miR-4535,
hsa-miR-6773-3p, hsa-miR-6716-5p, hsa-miR-4326, hsa-miR-204-3p, hsa-miR-101-5p, hsa-miR-6778-3p, hsa-miR-548t-3p, hsa-miR-186-5p, hsa-miR-30c-1-3p, hsa-miR-4776-5p, hsa-miR-6742-3p, hsa-miR-215-3p, hsa-miR-548e-5p, hsa-miR-6780a-5p, hsa-miR-4767, hsa-miR-548as-3p, hsa-miR-128-3p, hsa-miR-592, hsa-miR-4797-5p, hsa-miR-3133, hsa-miR-1185-5p, hsa-miR-510-5p, hsa-miR-1276, hsa-miR-4524a-3p, hsa-miR-4728-5p,
hsa-miR-3126-3p, hsa-miR-3936, hsa-miR-378g, hsa-miR-1302, hsa-miR-6861-5p, hsa-miR-5590-3p, hsa-miR-26a-5p, hsa-miR-548ap-3p, hsa-miR-619-5p, hsa-miR-6739-5p, hsa-miR-4487, hsa-miR-4739, hsa-miR-887-5p, hsa-miR-146b-3p, hsa-miR-631, hsa-miR-4691-5p, hsa-miR-7703, hsa-miR-4271, hsa-miR-4646-5p, hsa-miR-450a-1-3p, hsa-miR-7977, hsa-miR-1298-3p, hsa-miR-6499-3p, hsa-let-7d-5p, hsa-miR-4725-3p,
hsa-miR-3160-3p, hsa-miR-4673, hsa-miR-5680, hsa-miR-548at-3p, hsa-miR-342-3p, hsa-miR-4732-3p, hsa-miR-6850-3p, hsa-miR-3689b-3p, hsa-miR-6506-5p, hsa-miR-6883-5p, hsa-miR-670-3p, hsa-miR-143-5p, hsa-miR-4524b-3p, hsa-miR-6879-3p, hsa-miR-1182, hsa-miR-335-5p, hsa-miR-4668-5p, hsa-miR-4793-3p, hsa-miR-26b-5p, hsa-miR-4258, hsa-miR-4778-5p, hsa-miR-3167, hsa-miR-6864-5p, hsa-miR-4645-5p, hsa-miR-660-3p,
hsa-miR-4747-5p, hsa-miR-3689a-3p, hsa-miR-484, hsa-miR-2052, hsa-miR-1238-3p, hsa-miR-510-3p, hsa-miR-7106-5p, hsa-miR-6812-3p, hsa-miR-6861-3p, hsa-miR-3913-5p, hsa-miR-4490, hsa-miR-3681-3p, hsa-miR-5697, hsa-miR-6894-5p, hsa-miR-30b-3p, hsa-miR-5586-3p, hsa-miR-3911, hsa-miR-661, hsa-miR-29b-1-5p, hsa-miR-877-3p, hsa-miR-4755-3p, hsa-miR-3944-5p, hsa-miR-194-5p, hsa-miR-6799-5p, hsa-miR-340-5p,
hsa-miR-555, hsa-let-7a-5p, hsa-miR-106b-5p, hsa-miR-455-3p, hsa-miR-558, hsa-miR-512-5p, hsa-miR-765, hsa-miR-6792-3p, hsa-miR-6089, hsa-miR-4756-5p, hsa-miR-6779-5p, hsa-miR-331-3p
